# butazolamide

Organism: Homo sapiens
Source: Probes & Drugs

Targets (4):
- CA4 (carbonic anhydrase 4): biochemical pActivity 9.43
- CA1 (carbonic anhydrase 1): biochemical pActivity 7.27
- CA2 (carbonic anhydrase 2): biochemical pActivity 9.28
- CA9 (carbonic anhydrase 9): biochemical pActivity 8.68
